# absent M line

Organism: Mus musculus
Source: Mouse Genome Informatics, Mammalian Phenotype annotations of single-gene genotypes

missing the band in the center of the H band that contains proteins that crosslink the thick filament system (myosins) and the M-band part of the elastic filaments

Genes whose perturbation gives this phenotype (1):
- Lmod2 (leiomodin 2 (cardiac)): Lmod2<Tn(pb-Act-RFP)1.1Zhu>/Lmod2<Tn(pb-Act-RFP)1.1Zhu> PMID:27274810

Identifier: MP:0004146
Synonyms: absent M band; absent M disc; absent M disk; absent M lines; absent mesophragma
Parent terms: is a abnormal M line morphology
